Gene list: microvillus
Species: Homo sapiens
Database: Harmonizome dataset COMPARTMENTS Curated Protein Localization Evidence Scores
Description: Thin cylindrical membrane-covered projections on the surface of an animal cell containing a core bundle of actin filaments. Present in especially large numbers on the absorptive surface of intestinal cells. (Gene Ontology, GO_0005902)
Set type: cellular component
Association: protein-cellular component associations by integrating evidence from manual literature curation
Measurement: association by literature curation

Genes (71):
ITGAV CBLIF MYO1A VIL1 ANGPT1 CLIC4 TEK CLRN1 TBC1D10A S100P NHERF1 ITGB3 ENPP7 AOC3 KPTN DPEP1 MYO1C TSPEAR PDGFA ATP6V1B1 TPRN EPS8 WHRN MSN USH1C
GRXCR1 EZR LOXHD1 HYAL2 PODXL VCAM1 CTNNB1 USH2A CDH23 DOCK4 PCDH15 PROM2 TWF2 CNP CRB1 PROM1 FOXA1 MYO7A ATP6V1A IQGAP2 MYO6 CFTR ATP6V1B2 RDX SCARB1
KCNJ10 STARD10 SLC27A4 PDGFRA CLIC5 AQP5 ATP6V1E1 MYO15A CTSV CLCA1 SLC10A2 MTTP SLC34A2 ESPN FMN2 CA2 OXTR FSCN2 ATP8B1 PDZK1 DCXR
